# notochord cell differentiation

Organism: Danio rerio
Source: FishEnrichr library Phenotype GeneRIF
Set type: genes linked to the term through PubMed papers that mention both

Genes (12):
brd2a ccdc80 gadd45ba jmjd6 msgn1 ngs ppp1r12a rest tgfb1a tgfb1b tgfb3 yy1a
